spermatogenic failure 16
Rattus norvegicus, Alliance of Genome Resources disease annotations

A male infertility due to acephalic spermatozoa that is characterized by autosomal recessive inheritance of acephalic spermatozoa that has material basis in mutation in the SUN5 gene on chromosome 20q11.

Identifier: DOID:0070184
Synonyms: SPGF16
Parent terms: is a autosomal recessive disease; is a male infertility due to acephalic spermatozoa
Evidence codes: IEA electronic annotation

Associated genes (1):
- Sun5 (Sad1 and UNC84 domain containing 5): implicated via orthology, IEA based on SUN5 (Hsa)
